acetylator
Homo sapiens, Harmonizome dataset GeneRIF Biological Term Annotations

Set type: biological term
Association: gene-biological term associations from literature-supported statements describing functions of genes
Measurement: association by literature curation

Genes (11):
- GSTM1 (glutathione S-transferase mu 1)
- NAT2 (N-acetyltransferase 2)
- CYP1B1 (cytochrome P450 family 1 subfamily B member 1)
- EPHX1 (epoxide hydrolase 1)
- CYP2E1 (cytochrome P450 family 2 subfamily E member 1)
- MGMT (O-6-methylguanine-DNA methyltransferase)
- CYP1A2 (cytochrome P450 family 1 subfamily A member 2)
- SULT1A1 (sulfotransferase family 1A member 1)
- GSTT1 (glutathione S-transferase theta 1)
- NAT1 (N-acetyltransferase 1)
- HRAS (HRas proto-oncogene, GTPase)
